# 2'-deoxyribonucleotide biosynthetic process

Organism: Mus musculus
Source: Gene Ontology annotations
Aspect: biological process
Evidence codes: IDA direct assay; IEA electronic annotation; ISO sequence orthology

The chemical reactions and pathways resulting in the formation of a 2'-deoxyribonucleotide, a compound consisting of 2'-deoxyribonucleoside (a base linked to a 2'-deoxyribose sugar) esterified with a phosphate group at either the 3' or 5'-hydroxyl group of the sugar.

Genes annotated directly (3):
- Rrm2 (ribonucleotide reductase M2): involved in, IDA PMID:12578384; IEA; ISO
- Rrm2b (ribonucleotide reductase M2 B (TP53 inducible)): involved in, IEA; ISO
- Rrm1 (ribonucleotide reductase M1): involved in, IDA PMID:12578384; IEA; ISO

Complexes and other annotated entities (1):
- Ribonucleoside-diphosphate reductase RR1 complex, RRM2 variant: involved in, IDA PMID:12578384

Further genes annotated to more specific terms (18):
Nme2, Adk, Tk2, Tk1, Shmt1, Dtymk, Dck, Dctd, Cmpk2, Dut, Cdadc1, Tbpl1, Tyms, Nme1, Nme3, Dguok, Cmpk1, Guk1

Identifier: GO:0009265
Synonyms: 2'-deoxyribonucleotide anabolism; 2'-deoxyribonucleotide biosynthesis; 2'-deoxyribonucleotide formation; 2'-deoxyribonucleotide synthesis
Parent terms: is a nucleotide biosynthetic process; is a 2'-deoxyribonucleotide metabolic process; is a deoxyribose phosphate biosynthetic process
Child terms with annotated genes: purine deoxyribonucleotide biosynthetic process (5); deoxyribonucleoside triphosphate biosynthetic process (7); pyrimidine deoxyribonucleotide biosynthetic process (15)
